Disease: Gray Platelet Syndrome
Species: Homo sapiens
Database: DisGeNET, all sources
UMLS: C0272302
Class: Disease or Syndrome

Score 0.3 or more (2):
- NBEAL2 (neurobeachin like 2)
- GFI1B (growth factor independent 1B transcriptional repressor)

Score below 0.1, mostly text-mined (36):
KAT6B NR1I2 CD36 CD63 CRP F2R FN1 NR5A1 GATA1 GPS1 GPS2 HOXD13 ITGAM LCN2 LMX1B MMP9 MYH9 PF4 MAPK8 RABGGTA RELA SELP SYT1 VCAM1 JTB
ANKRD26 GP6 VAC14 GORASP1 NBEAL1 WNK1 SLC52A2 MASTL DOCK7 PWAR1 GPBAR1
